Transcription factor: YBX2 (Y-box binding protein 2)
Species: Homo sapiens
Database: ChEA3 tissue library, urinary
Content: genes co-expressed with the factor in samples of this tissue

Co-expressed genes (300):
SYCP2, IRX4, TPCN1, PCSK9, STAG3, FOXE1, TEX19, HLA-H, LRRN4, ICAM5, ACTG1P4, ZDHHC7, HLA-K, CTD-2192J16.22, FAM20C, ISM1, UNC13A, CHKB-CPT1B, PLCB4, TMEM74B, XKR7, MTCYBP16, SYNGR3, TRIM46, TTLL6,
SMC1B, SREBF2, HCG4B, ARHGAP40, GPR143, GRIK5, GPC2, QPCTL, SEZ6L2, LONRF2P1, DRC10, PPFIA4, SPEG, PRSS53, IGFN1, DSCAML1, TCAM1P, SLC22A31, LTBP4, SLN, INHBE, GPR156, FHOD1, ADRB2, AC005077.14,
WFDC10B, CNTNAP1, GGT7, MNMIP1, SCNN1A, NPC1, PLEKHG4, PNPLA3, SBK2, MMD, RUNX2, DUSP5P1, ASAP3, RP11-302I18.1, SCARF1, PTGER2, CPD, L1CAM, CLEC11A, ASIC1, SLC9A5, RBCK1, SLCO4A1, TNIK, TM9SF4,
CPNE7, DNM1, ENO2, UGCG, HKDC1, SLC43A3, ZNF608, MEIOB, MTSS2, MDGA2, RP11-100G15.7, TPRA1, LOXL2, PRKRIP1, FKBP10, TNFRSF18, MAT2A, ADCY8, PPP2R5A, C10orf55, C14orf39, NFKBIZ, KCNS1, CHRDL1, CBX8,
ZNF541, SSC5D, FHDC1, MICB, DLL3, GRIPAP1, MMP15, TNFSF9, OR3A2, OR1R1, TMEM178B, TLE1, EPHB1, CEP250, PBX4, ANKZF1, ZMIZ2, PSG1, ELOVL6, CLSTN1, MMP24, NDUFB2P1, LAPTM4B, KIAA0319L, ARHGAP4,
IGSF8, GGTLC4P, CA11, FGFR1, AMPD2, LINC00265-3P, ABCA2, NAT16, KLK15, MID1IP1, SIX6, AGRN, IL23A, HSD17B7P2, TNFRSF8, TDRD10, P3H3, PVALB, ANO9, GALNT17, DUSP8P1, NHS, SHOX2, MAPK11, WFDC3,
BCHE, MGAT5B, MAPK12, NPR1, SLC38A8, BTN2A2, CPT1B, KLK3, HS3ST3A1, GUSB, CASK, FUCA1, HEPACAM2, SALL1, CALR, RTN4R, PODXL2, CKMT1A, PSKH2, LHX9, CORO6, KYAT1, TRIP10, KCNS3, LDLR,
CTD-2054N24.1, PPP1R3G, FRMPD2B, MTCO1P18, ASCL4, ITGA3, TRGC1, RP11-220H4.2, MOGS, PGGHG, INPP5J, PCSK4, LRRC8E, SLC4A3, GPAT2, CRMP1, PFKFB4, CSH2, B3GNT4, GANAB, TDRD9, APLP2, TOP3BP1, PDIA4, ZNF783,
SCD, GPRC6A, TOP3B, TBX15, NPTXR, LRSAM1, EDEM2, RP4-669L17.8, CMTM4, PDIA6, QSOX2, MATN3, AC090945.1, ARL4C, ME3, TNNT1, NYX, ATG16L2, PDIA5, GLB1, RPL12P8, NKX6-1, ARFGAP1, STX1B, SLC26A6,
LAMC3, RPL21P111, RP11-261C10.7, KREMEN2, SNTB1, MXRA8, HAGHL, AK5, VCL, LAMP2, SLC16A11, RP11-175P19.2, SLC16A3, TEX13B, TMEM38A, RP11-5A19.5, LAMB4, HEG1, ATP2B2, TAFAZZIN, TMEM200B, NFE2L3, ENTPD6, RPL12P33, KIF21B,
INSYN1, RTEL1-TNFRSF6B, FOXI1, LRRC20, TNFRSF6B, P3H2, A3GALT2, SLFN13, ACVR1B, TMEM44, RTN4RL2, RP11-483E23.4, MICAL3, OXGR1, HAVCR1, VGF, LLNLF-173C4.1, ZNF692, TESMIN, PTGFRN, ELOVL5, MCU, CD40, SEMA6B, HLF,
YBX2P1, VLDLR, SNAP25, CTD-2021A8.3, CFTR, OR13E1P, MUC20P1, RP11-299H22.3, MAPKAPK5P1, PSG9, DMRT2, HSP90B1, EBP, SLC25A37, P4HA2, SGSH, PSG5, GALNT14, TP53BP2, PDP2, ZNF496, TRAPPC14, PDP1, CLDN12, NLGN2
